# adult feeding behavior

Organism: Rattus norvegicus
Source: Gene Ontology annotations
Aspect: biological process
Evidence codes: IBA biological aspect of ancestor; IDA direct assay; IEA electronic annotation; IEP expression pattern; ISO sequence orthology; ISS sequence or structural similarity

Feeding behavior in a fully developed and mature organism.

Genes annotated directly (6):
- Agrp (agouti related neuropeptide): acts upstream of or within, ISO | involved in, IEP PMID:22425130; IBA
- Cartpt (CART prepropeptide): involved in, IDA PMID:9590691; IEA; ISO
- Ghrl (ghrelin and obestatin prepropeptide): involved in, ISS; ISO
- Ghsr (growth hormone secretagogue receptor): involved in, ISS; IEA; ISO
- Lep (leptin): involved in, IEA; ISO; ISS PMID:9590691
- Npy (neuropeptide Y): involved in, IDA PMID:9590691

Genes annotated directly: acts upstream of or within, ISO (6):
Asip, Dmbx1, Fabp1, Gpr39, Prlhr, Usp46

Identifier: GO:0008343
Synonyms: adult feeding behaviour
Parent terms: is a feeding behavior; is a adult behavior
